Organism: Rattus norvegicus
Source: MSigDB C2, Enrichment Map gene sets
Note: members projected from human orthologs

Genes (16):
Map2k2 Sp1 Mapk14 Map2k3 Pik3cg Map2k6 Rb1 Mapk1 Map3k1 Rela Map2k1 Creb1 Nfkb1 Akt1 Pik3r1 Mapk3

Pathway: BIOCARTA_HCMV_PATHWAY
